Organism: Caenorhabditis elegans
Source: WormEnrichr library GO Molecular Function AutoRIF Predicted zscore
Set type: genes predicted for the term from their co-expression with genes already linked to it

Genes (200):
aap-1, ani-1, apc-1, apc-17, apr-1, aspm-1, athp-1, athp-2, atm-1, attf-3, B0511.12, bath-11, bath-12, bath-19, bath-34, bath-7, bltp-2, bmk-1, brf-1, btf-1, C09D4.4, C16C8.21, C18H2.2, C27F2.7, C28A5.1,
C30G12.6, C32D5.10, C50B6.3, C50F2.2, ced-5, citk-2, clk-2, cmtr-1, D1044.6, dcaf-1, dcr-1, ddb-1, depd-5, dgk-4, dhc-1, dna-2, dock-11, dog-1, dom-3, duo-1, duo-3, ecps-1, eel-1, ego-1, F01G4.4,
F26F2.7, F26G1.1, F52C6.3, F54B3.1, fbxa-198, fcd-2, gcn-2, gei-6, gex-3, gldr-2, glp-1, gon-4, gsox-1, hcp-1, hecd-1, heri-1, him-1, hira-1, hmp-2, hrpk-2, htp-3, hum-2, icp-1, ints-1, ints-2,
isw-1, jmjd-1.2, K03H1.11, K05C4.4, K06B9.4, K12D12.5, kin-18, kin-4, klp-19, lat-1, let-363, let-711, let-716, let-765, lex-1, lin-13, lin-49, lrg-1, lst-6, M116.5, mask-1, mel-28, mes-3, mes-4, met-2,
mip-2, mlst-8, mre-11, msh-5, msh-6, mtk-1, mut-7, nefr-1, nfi-1, nmy-2, nos-1, npp-10, npp-14, npp-15, npp-21, npp-3, npp-6, ocrl-1, par-3, par-4, phka-1, picd-1, pid-5, pik-1, pold-1,
pole-1, polq-1, ppm-1.D, prp-8, ptc-1, R05D3.12, R10H10.7, R119.1, R11D1.1, rad-50, rcor-1, rde-1, rev-3, rgr-1, rict-1, rig-4, rin-1, rmh-1, rod-1, rrf-3, rtel-1, sas-1, scc-1, scc-2, scc-3,
scpr-1, sep-1, sin-3, sinh-1, smc-3, smc-4, smc-5, smc-6, smg-3, smgl-2, snpc-4, spd-5, spr-5, srgp-1, ssl-1, sumv-1, T11G6.5, T16G12.6, T24B8.7, T26A5.2, taf-1, tbcd-1, tbck-1, thoc-2, tim-1,
toe-1, tra-2, trr-1, ubr-4, ubr-5, unc-40, unc-71, usp-48, vab-1, vps-8, W09D6.1, Y119C1A.1, Y35H6.3, Y37H2A.18, Y37H2A.7, Y53C10A.1, Y57A10A.4, Y79H2A.4, ythc-2, zim-3, ZK688.5, ZK809.5, znfx-1, ztf-20, zyg-9

Gene set: 3'-5' DNA helicase activity (GO:0043138)
